Organism: Candida dubliniensis CD36
Source: Gene Ontology annotations
Aspect: biological process
Evidence codes: IEA electronic annotation

Genes annotated directly (1):
- NRP1 (Nrp1p): acts upstream of or within, IEA

Further genes annotated to more specific terms (2):
- ESA1 (NuA4 histone acetyltransferase complex catalytic subunit)
- SSU72 (RNA polymerase II subunit A C-terminal domain phosphatase)

GO term: regulation of heterochromatin formation
Any process that modulates the frequency, rate, extent or location of heterochromatin formation.
Identifier: GO:0031445
Synonyms: regulation of heterochromatin assembly
Parent terms: is a regulation of gene expression; is a regulation of heterochromatin organization
Regulates: regulates heterochromatin formation
Child terms with annotated genes: positive regulation of heterochromatin formation (1); regulation of siRNA-independent facultative heterochromatin formation (1)
